# positive regulation of toll-like receptor signaling pathway

Organism: Macaca mulatta
Source: Gene Ontology annotations
Aspect: biological process
Evidence codes: IEA electronic annotation

Any process that activates or increases the frequency, rate, or extent of toll-like receptor signaling pathway.

Genes annotated directly (3):
- HSP90B1 (heat shock protein 90 beta family member 1): involved in, IEA
- GDI1 (GDP dissociation inhibitor 1): involved in, IEA
- LRCH4 (leucine rich repeats and calponin homology domain containing 4): involved in, IEA

Further genes annotated to more specific terms (1):
CCDC134

Identifier: GO:0034123
Synonyms: positive regulation of TLR signaling pathway; positive regulation of toll-like receptor signalling pathway
Parent terms: is a regulation of toll-like receptor signaling pathway; is a positive regulation of pattern recognition receptor signaling pathway
Regulates: positively regulates toll-like receptor signaling pathway
Child terms with annotated genes: positive regulation of MyD88-dependent toll-like receptor signaling pathway (1)
